Organism: Homo sapiens
Source: BloodGen3 blood transcription modules
Method: co-expression across 16 blood transcriptome conditions

Genes (72):
ZNF37A, MBD2, RUVBL2, LOC727848, PTP4A3, RETREG1, QRICH1, CAPN7, BIN2, TCF7, TAFAZZIN, MPEG1, UTP14A, COG3, ATP2C1, CLASP2, PPP2R5D, MBD1, HNRNPH2, CYP27A1, MAML1, NDUFA10, HAPLN3, EPC1, MBTPS1,
MRPL47, PTRH1, FXR1, UQCC1, HS.250648, HS.443123, GSTM1, ENTR1, LCP2, MIA3, MIDEAS, PJA1, LOC649210, ZFX, ZC3H14, ITPA, CD82, LOC650034, BP75, GPR132, CAPRIN1, EZH2, REL, GART, HPS3, CD8B,
CCZ1B, ST6GAL1, SH2D3C, SLC35F6, WASF2, CAPRIN2, TPP2, ESS2, PKN1, SATB1, UBAP2, RUVBL1, SH2B1, LOC652694, MAFG, KIF3B, POU2F2, GALT, WDR20, RBM15B, VIRMA

Module: M16.24 T cells
Module aggregate: A6
